# podosome assembly

Organism: Mus musculus
Source: Gene Ontology annotations
Aspect: biological process
Evidence codes: IBA biological aspect of ancestor; IMP mutant phenotype; ISO sequence orthology; ISS sequence or structural similarity

The aggregation, arrangement and bonding together of a set of components to form a podosome, an actin-rich adhesion structure characterized by formation upon cell substrate contact and localization at the substrate-attached part of the cell.

Genes annotated directly (9):
- Asb2 (ankyrin repeat and SOCS box-containing 2): involved in, IMP PMID:23632887
- Bin2 (bridging integrator 2): involved in, ISS; IBA; ISO
- Dbnl (drebrin-like): involved in, IMP PMID:22303001
- Diaph3 (diaphanous related formin 3): acts upstream of or within, IMP PMID:15976449
- Dock5 (dedicator of cytokinesis 5): acts upstream of or within, IMP PMID:27505886
- Farp2 (FERM, RhoGEF and pleckstrin domain protein 2): involved in, IMP PMID:20702777
- Rho (rhodopsin): acts upstream of or within, IMP PMID:15976449
- Sh3pxd2b (SH3 and PX domains 2B): involved in, IMP PMID:19144821
- Tns3 (tensin 3): acts upstream of or within, IMP (occurs in osteoclast) PMID:27505886

Identifier: GO:0071800
Parent terms: is a protein-containing complex assembly; is a plasma membrane bounded cell projection assembly
